# NAD-dependent histone decrotonylase activity (GO:0160012)

Organism: Mus musculus
Source: miEAA, GO Annotations indirect mature

microRNAs (12):
- mmu-miR-138-5p
- mmu-miR-146b-5p
- mmu-miR-195a-5p
- mmu-miR-199a-5p
- mmu-miR-200a-3p
- mmu-miR-204-5p
- mmu-miR-217-5p
- mmu-miR-22-3p
- mmu-miR-29b-3p
- mmu-miR-34a-5p
- mmu-miR-7b-5p
- mmu-miR-9-5p
